Organism: Mus musculus
Source: CellMarker 2.0
Tissue: Skin
Condition: Malignant peripheral nerve sheath tumor

Marker genes (1):
- Nestin: experiment (PMID 34010628)

Cell type: Cancer cell, Skin, Malignant peripheral nerve sheath tumor
Cell Ontology: CL:0001064
Papers: Stem-like cells drive NF1-associated MPNST functional heterogeneity and tumor progression. Cell stem cell 2021 (PMID 34010628)
